Transcription factor: PHOX2A (paired like homeobox 2A)
Species: Homo sapiens
Database: ChEA3 tissue library, all tissues
Content: genes co-expressed with the factor in samples of this tissue

Co-expressed genes (300):
HAND2, TLX2, ALK, PHOX2B, RET, SLC6A2, DBH, DOK4, RGS5, MYCN, FAM222A, CHRNA3, FAM163A, KIF26A, GFRA2, MSLNL, DNASE1L2, FZR1, MARCHF11, RNF225, MAP3K12, RECQL4, WFIKKN1, P2RY11, RABL6,
TIGD5, SHD, ACP4, ZNF446, CSNK1D, CTB-60B18.10, CYP26B1, EML5, DMPK, FSCN2, MCCD1, TAS1R3, LENEP, RTEL1-TNFRSF6B, PEX39, OR6L2P, NTN3, GPR179, SLFNL1, GGCX, PLEKHA6, DDX1, CIMAP1A, ZNF276, TMEM120B,
FOXD4L4, SPSB2, CHRNB2, EME2, JMJD8, B3GALT4, MAB21L2, ZNF79, TBX2, RAB11FIP3, MFSD12, LRRC24, UNC5B, CRABP2, ST3GAL2, PTGER1, E4F1, UNC5C, RCE1, KRT8P29, TMEM184A, DNAAF8, BRICD5, SLC10A4, KAZALD1,
RAB26, ZNF324, ARHGDIA, SLIT3, AC004980.7, ARHGAP36, CTU2, MC1R, TRIM41, AJM1, PAQR4, ANTKMT, PRPH, PRSS12, ASB6, HSD17B1P1, FREY1, HAGHL, RXFP4, BEST1, CICP16, GGA3, MSH4, TMC5, RP11-551L14.7,
RNF224, CGB7, DQX1, PRCD, HAND1, CERK, COX20, CIMAP1B, GSTT1, MRNIP, TWIST1, ZNF629, MCRIP2, GLIS2, CBX2, DUS1L, CYB561, IFFO1, ZBTB12, SAMD11, FOXD4L3, FOXD4L1, CFAP410, SLC35B2, SLC18A3,
P2RX2, PRR25, ZNF646, RGS4, KLHL13, SLC33A2, LRFN4, STRA6, NRBP1, CEP44, PRSS53, SARM1, ANTXR1, SLC34A3, HOXD9, MAB21L1, NBAS, KIF26B, HEXIM1, TEX2, SLC9A5, INSM2, LZTR1, FOXM1, MZF1,
AC006014.8, QRFP, C8orf82, TEDC2, METRN, RP11-69H7.2, LRATD1, CA15P1, CBFA2T2, KRT87P, MCHR1, CTD-2521M24.13, MPI, IP6K3, RCOR2, CBX8, HOXD13, AMH, ISLR, FBXL9P, MLST8, PLXNA4, TMPRSS9, CDT1, GLI4,
PRRT4, IL17C, DNAH17, EMG1, AC009336.19, GATA2, SURF6, RP5-935K16.2, NSG2, ADAM22, PRPF18, PTOV1, CACTIN, ZSWIM4, TMPRSS15, SPHK2, CSPG4P11, TENM4, FAM131A, GPS1, KBTBD4, UFSP1, FRMD7, FSCN1, CTD-2550O8.5,
MED16, ZNF814, PSKH1, CCDC57, TLCD1, IGFBPL1, DCAF7, NT5DC2, RP11-22B23.2, ARFGAP2, CIAO3, ZNF831, NDUFB10, FDPSP8, DRC9, TBL3, SLC25A10, CYGB, ACTL11P, RRP7A, CNTFR, NAXE, GRK3, MST1, CCDC24,
HOXD8, GFM2, SLC27A1, NKPD1, C11orf91, CHRNG, ARVCF, C20orf204, SNF8, TSSK5P, GIPC3, RP11-152F13.13, CRACD, GAL, CELF6, MAMDC4, PGP, RNF40, ZNF653, FLAD1, AL589743.1, KIAA1549, ZNHIT2, FAM167A, MROH2A,
KIF21A, DDC, HCFC1R1, CAV3, SH3PXD2A, NQO2, AVPR2, COX6B2, PDF, NSUN5P1, KCNH2, RNF144A, GMPPB, ZNF687, FBXO8, LRWD1, CACNG4, ZNF106, RP4-816N1.8, RP11-216N14.5, KIF18B, SENP3-EIF4A1, DVL2, AC005488.11, CARD14,
ESRRG, FAAP100, GNAS, IPO9, CTD-2318O12.1, GPRIN1, RPL15P4, PKMYT1, ZNF740, MAPK15, CALCB, CCT3, PGAM5, PPP1R26P1, HSD17B1, DBP, REC8, ENPP7, RHOBTB2, CDH24, SORCS1, C14orf132, ARMC7, CSPG4P10, IL9RP3
